GO term: serotonin receptor signaling pathway
Species: Caenorhabditis elegans
Database: Gene Ontology annotations
Description: The series of molecular signals generated as a consequence of a serotonin receptor binding to one of its physiological ligands.
Identifier: GO:0007210
Synonyms: serotonin receptor signalling pathway
Parent terms: is a signal transduction; part of cellular response to dopamine
Aspect: biological process
Evidence codes: IBA biological aspect of ancestor; IDA direct assay; IMP mutant phenotype

Genes annotated directly (11):
- hsf-1 (Heat shock transcription factor hsf-1): involved in, IMP (happens during defense response to Gram-negative bacterium; part of response to odorant) PMID:29042483
- ser-5 (G-protein coupled receptors family 1 profile domain-containing protein): involved in, IMP (occurs in ASH) PMID:19193891; IMP PMID:22768843
- crh-1 (CREB homolog crh-1): acts upstream of, IMP PMID:19035344
- gsa-1 (Guanine nucleotide-binding protein G(s) subunit alpha): involved in, IMP PMID:22768843
- aak-2 (5'-AMP-activated protein kinase catalytic subunit alpha-2): involved in, IMP PMID:22768843
- hlh-34 (Helix-loop-helix 34): involved in, IMP PMID:22768843
- unc-36 (Voltage-dependent calcium channel unc-36): involved in, IMP PMID:8807295
- dgk-1 (Diacylglycerol kinase): involved in, IMP PMID:10677040
- dop-6 (G-protein coupled receptors family 1 profile domain-containing protein): involved in, IBA
- gpa-11 (Guanine nucleotide-binding protein alpha-11 subunit): involved in, IMP PMID:15492222
- mod-1 (Serotonin-gated chloride channel mod-1): involved in, IDA PMID:11100728; IMP PMID:11100728; IMP (occurs in AIB) PMID:19193891; IMP PMID:23023001
